# stroke

Organism: Drosophila melanogaster
Source: Alliance of Genome Resources disease annotations
Evidence codes: IEA electronic annotation

A cerebrovascular disease that is characterized by disruption of blood flow to the brain resulting in damage to brain cells due to a lack of oxygen.

Associated genes (96):
- ItgaPS4 (Integrin alphaPS4 subunit): implicated via orthology, IEA based on ITGA2 (Hsa)
- Ance (Angiotensin converting enzyme): implicated via orthology, IEA based on ACE (Hsa), Ace (Rno)
- if (inflated): implicated via orthology, IEA based on Itga2b (Rno)
- Spn88Eb (Serpin 88Eb): implicated via orthology, IEA based on AGT (Hsa)
- ase (asense): implicated via orthology, IEA based on Ascl1 (Rno)
- fw (furrowed): implicated via orthology, IEA based on APOH (Hsa)
- InR (Insulin-like receptor): implicated via orthology, IEA based on IGF1R (Hsa)
- Hsc70-1 (Heat shock protein 70 cognate 1): implicated via orthology, IEA based on HSPA1B (Hsa)
- Spn38F (Serpin 38F): implicated via orthology, IEA based on AGT (Hsa)
- Tsp42Eb (Tetraspanin 42Eb): marker via orthology, IEA based on CD63 (Hsa)
- Ho (Heme oxygenase): implicated via orthology, IEA based on HMOX1 (Hsa)
- hop (hopscotch): implicated via orthology, IEA based on Jak2 (Rno)
- Spn28Da (Serpin 28Da): implicated via orthology, IEA based on AGT (Hsa)
- wupA (wings up A): marker via orthology, IEA based on TNNI3 (Hsa)
- Pkcdelta (Protein kinase C delta): implicated via orthology, IEA based on Prkcd (Rno)
- bsk (basket): implicated via orthology, IEA based on Mapk8 (Rno)
- Pak (p21-activated kinase): marker via orthology, IEA based on PAK1 (Hsa)
- AdamTS-B (ADAM metallopeptidase with thrombospondin type 1 motif B): implicated via orthology, IEA based on ADAMTS12 (Hsa)
- stl (stall): implicated via orthology, IEA based on ADAMTS2 (Hsa)
- Nost (Nostrin): marker via orthology, IEA based on Nostrin (Rno)
- Nedd4 (Nedd4): marker via orthology, IEA based on Nedd4l (Rno)
- Mhc (Myosin heavy chain): implicated via orthology, IEA based on MYH15 (Hsa)
- HDAC4 (Histone deacetylase 4): marker via orthology, IEA based on Hdac4 (Rno)
- Tsp42Ea (Tetraspanin 42Ea): marker via orthology, IEA based on CD63 (Hsa)
- CG9593 (uncharacterized protein): implicated via orthology, IEA based on FGB (Hsa)
- Gpxl (Glutathione peroxidase-like): marker via orthology, IEA based on GPX3 (Hsa)
- Spn28Db (Serpin 28Db): implicated via orthology, IEA based on AGT (Hsa)
- Ndfip (Nedd4 family interacting protein): marker via orthology, IEA based on Ndfip1 (Rno)
- Tl (Toll): marker via orthology, IEA based on TLR4 (Hsa)
- Tsp29Fb (Tetraspanin 29Fb): marker via orthology, IEA based on CD63 (Hsa)
- Egfr (Epidermal growth factor receptor): marker via orthology, IEA based on Erbb4 (Rno)
- arm (armadillo): marker via orthology, IEA based on CTNNB1 (Hsa)
- Jhedup (Juvenile hormone esterase duplication): marker via orthology, IEA based on ACHE (Hsa)
- Ance-4 (Ance-4): implicated via orthology, IEA based on ACE (Hsa)
- Tsp47F (Tetraspanin 47F): marker via orthology, IEA based on CD63 (Hsa)
- Nos (Nitric oxide synthase): implicated via orthology, IEA based on NOS3 (Hsa); IEA based on Nos1 (Rno) | marker via orthology, IEA based on Nos2 (Rno), Nos3 (Rno)
- Pde11 (Phosphodiesterase 11): implicated via orthology, IEA based on Pde5a (Rno)
- CG4757 (uncharacterized protein): marker via orthology, IEA based on ACHE (Hsa)
- Hasp (Hig-anchoring scaffold protein): implicated via orthology, IEA based on APOH (Hsa)
- Spn28Dc (Serpin 28Dc): marker via orthology, IEA based on SERPINE1 (Hsa)
- Dronc (Death regulator Nedd2-like caspase): marker via orthology, IEA based on Casp2 (Rno)
- CG6788 (uncharacterized protein): implicated via orthology, IEA based on FGB (Hsa), FGG (Hsa)
- Ald1 (Aldolase 1): marker via orthology, IEA based on ALDOC (Hsa)
- Timp (Tissue inhibitor of metalloproteases): marker via orthology, IEA based on Timp1 (Rno)
- Tehao (tehao): marker via orthology, IEA based on TLR4 (Hsa)
- Tsp42Ed (Tetraspanin 42Ed): marker via orthology, IEA based on CD63 (Hsa)
- Pvr (PDGF- and VEGF-receptor related): implicated via orthology, IEA based on Kdr (Rno) | marker via orthology, IEA based on Pdgfra (Rno)
- scb (scab): implicated via orthology, IEA based on ITGA2 (Hsa)
- Spn28B (Serpin 28B): implicated via orthology, IEA based on AGT (Hsa)
- Sur (Sulfonylurea receptor): implicated via orthology, IEA based on ABCC8 (Hsa)
- Ance-3 (Ance-3): implicated via orthology, IEA based on ACE (Hsa)
- Col4a1 (Collagen type IV alpha 1): implicated via orthology, IEA based on COL4A1 (Hsa); IEA based on COL4A2 (Hsa)
- CG30160 (uncharacterized protein): marker via orthology, IEA based on CD63 (Hsa)
- ND-B14.5B (NADH dehydrogenase (ubiquinone) B14.5 B subunit): implicated via orthology, IEA based on NDUFC2 (Hsa); IEA based on Ndufc2 (Rno)
- Drice (Death related ICE-like caspase): marker via orthology, IEA based on Casp3 (Rno)
- CG11241 (uncharacterized protein): implicated via orthology, IEA based on AGXT2 (Hsa)
- vkg (viking): implicated via orthology, IEA based on COL4A1 (Hsa)
- Ance-5 (Ance-5): implicated via orthology, IEA based on ACE (Hsa)
- NLaz (Neural Lazarillo): marker via orthology, IEA based on Apod (Rno)
- dpp (decapentaplegic): implicated via orthology, IEA based on Bmp4 (Rno)
- CG34355 (uncharacterized protein): marker via orthology, IEA based on THBD (Hsa)
- Spn53F (Serpin 53F): implicated via orthology, IEA based on AGT (Hsa)
- kon (kon-tiki): marker via orthology, IEA based on Cspg4 (Rno)
- Ace (Acetylcholine esterase): marker via orthology, IEA based on ACHE (Hsa); IEA based on BCHE (Hsa)
- nec (necrotic): implicated via orthology, IEA based on AGT (Hsa)
- LpR2 (Lipophorin receptor 2): implicated via orthology, IEA based on LDLR (Hsa)
- Tsp42Ee (Tetraspanin 42Ee): marker via orthology, IEA based on CD63 (Hsa)
- PPP1R15 (Protein phosphatase 1 regulatory subunit 15): implicated via orthology, IEA based on Ppp1r15a (Rno)
- Acer (Angiotensin-converting enzyme-related): implicated via orthology, IEA based on ACE (Hsa), Ace (Rno)
- Decay (Death executioner caspase related to Apopain/Yama): marker via orthology, IEA based on Casp3 (Rno)
- Spn47C (Serpin 47C): implicated via orthology, IEA based on AGT (Hsa)
- CG9701 (uncharacterized protein): implicated via orthology, IEA based on KL (Hsa)
- NPFR (Neuropeptide F receptor): implicated via orthology, IEA based on Npy1r (Rno)
- Tsp39D (Tetraspanin 39D): marker via orthology, IEA based on CD63 (Hsa)
- CG7560 (uncharacterized protein): implicated via orthology, IEA based on MTHFR (Hsa)
- Src42A (Src oncogene at 42A): implicated via orthology, IEA based on Src (Rno)
- l(1)sc (lethal of scute): implicated via orthology, IEA based on Ascl1 (Rno)
- Tg (Transglutaminase): implicated via orthology, IEA based on F13A1 (Hsa)
- LpR1 (Lipophorin receptor 1): implicated via orthology, IEA based on LDLR (Hsa)
- sc (scute): implicated via orthology, IEA based on Ascl1 (Rno)
- knk (knickkopf): marker via orthology, IEA based on THBD (Hsa)
- Dcp-1 (Death caspase-1): marker via orthology, IEA based on Casp3 (Rno)
- Spn27A (Serpin 27A): implicated via orthology, IEA based on AGT (Hsa)
- Spn88Ea (Serpin 88Ea): implicated via orthology, IEA based on AGT (Hsa)
- Ance-2 (Ance-2): implicated via orthology, IEA based on ACE (Hsa)
- dnc (dunce): marker via orthology, IEA based on Pde4d (Rno) | implicated via orthology, IEA based on PDE4D (Hsa)
- Hmgcr (HMG Coenzyme A reductase): implicated via orthology, IEA based on HMGCR (Hsa), Hmgcr (Rno)
- Spn43Aa (Serpin 43Aa): implicated via orthology, IEA based on AGT (Hsa)
- HDAC1 (Histone deacetylase 1): marker via orthology, IEA based on HDAC2 (Hsa), Hdac1 (Rno), Hdac2 (Rno)
- mys (myospheroid): implicated via orthology, IEA based on ITGB3 (Hsa), Itgb3 (Rno)
- Spn28F (Serpin 28F): implicated via orthology, IEA based on AGT (Hsa)
- Spn31A (Serpin 31A): implicated via orthology, IEA based on AGT (Hsa)
- Spn55B (Serpin 55B): implicated via orthology, IEA based on AGT (Hsa)
- Spn42Dd (Serpin 42Dd): implicated via orthology, IEA based on AGT (Hsa)
- Est-P (Esterase P): marker via orthology, IEA based on ACHE (Hsa)
- Tsp29Fa (Tetraspanin 29Fa): marker via orthology, IEA based on CD63 (Hsa)

Further genes annotated to more specific terms (148):
Nmdar2, Cyp305a1, N, CG6330, Rbfox1, run, Cdlc2, Dsp1, Adk2, CrebB, AdoR, lz, Nmdar1, Cyp303a1, AIF, DNAlig3, Gapdh2, Eph, hth, CG18258, CG10163, tomboy40, Arr2, ND-B16.6, Irp-1A,
lap, lqf, Eglp1, Arc2, XRCC1, Drip, tau, CG5665, sr, Cyp18a1, Ptp99A, Fadd, Toll-9, Sod3, Gs1, CG3788, CG10621, Eglp2, Atg6, Cyp9b2, Gapdh1, stol, AP-1-2beta, para, Ca-Ma2d,
Mcr, PMCA, Appl, Sirt1, smo, CG9010, CG32271, Eglp4, ple, Eglp3, CG18641, HtrA2, Cyp9f3, Tom40, Tollo, 5-HT2B, Gel, Rbp6, mts, RunxA, BNIP3, CG5162, Irp-1B, Pu, sgg,
CG2493, Roe1, CG13282, Ak1, EcR, Cbs, CG32264, RunxB, hh, Arr1, qua, inaC, Parp1, hec, Cyp9b1, Dark, exd, Ogg1, Hsp110, Cyp304a1, Cyp9h1, rl, gskt, Dh31-R, sut2,
krz, Adk1, Parg, ind, Glut1, Ask1, NKCC, Crtc, RpL28, DJ-1alpha, CG34448, Zw, cnc, Sos, dj-1beta, Ts, cact, CtsB, sima, vn, Sod1, CG6431, Mmp2, CG10116, trio,
CaMKII, CG1688, Dcr-1, CG7140, Fas2, phtm, CG3328, CG32683, Bhmt, sphe, Aldh, Pkc53E, Cyp9c1, mTor, CG7882, CG33159, APP-BP1, Gat, Cyp9f2, Gs2, Ncc69, Eaat2, Spn42Dc

Identifier: DOID:0051061
Synonyms: Acute Cerebrovascular Accident; acute cerebrovascular accidents; Acute Stroke; Acute Strokes; Apoplexy; Brain Vascular Accident
Parent terms: is a cerebrovascular disease
Child terms with annotated genes: ischemic stroke (2); brain infarction (186)
